GO term: Ser-tRNA(Ala) deacylase activity
Species: Escherichia coli K-12
Database: Gene Ontology annotations
Description: Catalysis of the hydrolysis of misacylated Ser-tRNA(Ala).
Identifier: GO:0002196
Parent terms: is a aminoacyl-tRNA deacylase activity
Aspect: molecular function
Evidence codes: IBA biological aspect of ancestor; IDA direct assay

Genes annotated directly (2):
- alaS (alanine--tRNA ligase/DNA-binding transcriptional repressor): enables, IDA PMID:18172502; IDA PMID:6117825
- yeaK (mischarged aminoacyl-tRNA deacylase): enables, IDA PMID:25918376; IBA
